# transition metal ion transport

Organism: Escherichia coli K-12
Source: Gene Ontology annotations
Aspect: biological process
Evidence codes: IEA electronic annotation

The directed movement of transition metal ions into, out of or within a cell, or between cells, by means of some agent such as a transporter or pore. A transition metal is an element whose atom has an incomplete d-subshell of extranuclear electrons, or which gives rise to a cation or cations with an incomplete d-subshell. Transition metals often have more than one valency state. Biologically relevant transition metals include vanadium, manganese, iron, copper, cobalt, nickel, molybdenum and silver.

Complexes and other annotated entities (1):
- Molybdate ABC transporter complex: involved in, IEA

Further genes annotated to more specific terms (75):
yddB, nikD, dppB, dppF, cusC, zntA, nikA, copA, fecE, fiu, zitB, efeB, fepA, afuC, fhuC, zntB, entS, fhuE, nfeF, rcnA, mntH, tonB, fecC, corA, znuB,
fepE, mppA, ccmE, pitA, ccmA, cusF, nikE, cusA, zupT, fepB, znuA, dppD, nikC, fepG, ftnA, dppA, yebZ, fhuD, fecB, fhuF, fecD, cydD, ccmB, dppC, fhuA,
fhuB, fepC, znuC, cydC, yobA, cusB, fepD, ccmD, acrB, nikB, nrfE, mntP, cirA, ccmF, bfr, feoB, tolC, pqqU, exbB, fecA, fieF, CopA(Z), feoC, fes, ccmC

Identifier: GO:0000041
Synonyms: transition metal transport
Parent terms: is a metal ion transport
Child terms with annotated genes: cobalt ion transport (3); copper ion transport (8); iron ion transport (52); manganese ion transport (2); zinc ion transport (9); silver ion transport (5); nickel cation transport (7); cadmium ion transport (3)
